Organism: Homo sapiens
Source: Harmonizome dataset CCLE Cell Line Gene Mutation Profiles
Set type: cell line
Association: gene-cell line associations by mutation of gene in cell line
Measurement: gene mutation by hybrid capture sequencing

Genes (76):
- MAP3K1 (mitogen-activated protein kinase kinase kinase 1)
- OR4E2 (olfactory receptor family 4 subfamily E member 2)
- ASPH (aspartate beta-hydroxylase)
- TMEM123 (transmembrane protein 123)
- GHR (growth hormone receptor)
- PKHD1 (PKHD1 ciliary IPT domain containing fibrocystin/polyductin)
- FASLG (Fas ligand)
- KSR2 (kinase suppressor of ras 2)
- MAP3K14 (mitogen-activated protein kinase kinase kinase 14)
- ETV1 (ETS variant transcription factor 1)
- ADAM18 (ADAM metallopeptidase domain 18)
- TYRO3 (TYRO3 protein tyrosine kinase)
- NSD1 (nuclear receptor binding SET domain protein 1)
- NEK3 (NIMA related kinase 3)
- ADGRG4 (adhesion G protein-coupled receptor G4)
- MSH3 (mutS homolog 3)
- STK31 (serine/threonine kinase 31)
- DDR2 (discoidin domain receptor tyrosine kinase 2)
- ALPK3 (alpha kinase 3)
- CEP43 (centrosomal protein 43)
- NPM1 (nucleophosmin 1)
- EPHA5 (EPH receptor A5)
- NF1 (neurofibromin 1)
- CXCR4 (C-X-C motif chemokine receptor 4)
- NPAT (nuclear protein, coactivator of histone transcription)
- EPHB4 (EPH receptor B4)
- ADAM17 (ADAM metallopeptidase domain 17)
- TIAM1 (TIAM Rac1 associated GEF 1)
- DLC1 (DLC1 Rho GTPase activating protein)
- EPHA6 (EPH receptor A6)
- CLTCL1 (clathrin heavy chain like 1)
- TTBK1 (tau tubulin kinase 1)
- MAP3K4 (mitogen-activated protein kinase kinase kinase 4)
- GUCY2C (guanylate cyclase 2C)
- IDH1 (isocitrate dehydrogenase (NADP(+)) 1)
- PLCB2 (phospholipase C beta 2)
- EIF4G1 (eukaryotic translation initiation factor 4 gamma 1)
- TTN (titin)
- RPS6KL1 (ribosomal protein S6 kinase like 1)
- DYRK1A (dual specificity tyrosine phosphorylation regulated kinase 1A)
- MAML3 (mastermind like transcriptional coactivator 3)
- TRIM33 (tripartite motif containing 33)
- TEC (tec protein tyrosine kinase)
- FN1 (fibronectin 1)
- VEGFC (vascular endothelial growth factor C)
- RPS6KC1 (ribosomal protein S6 kinase C1)
- ADAM28 (ADAM metallopeptidase domain 28)
- CHD8 (chromodomain helicase DNA binding protein 8)
- DIP2C (DIP2 acetate--CoA ligase C (putative))
- CHD1 (chromodomain helicase DNA binding protein 1)
- MAF (MAF bZIP transcription factor)
- AKAP12 (A-kinase anchoring protein 12)
- FANCF (FA complementation group F)
- CIITA (class II major histocompatibility complex transactivator)
- NCAM1 (neural cell adhesion molecule 1)
- KAT6B (lysine acetyltransferase 6B)
- EP300 (EP300 lysine acetyltransferase)
- BTG1 (BTG anti-proliferation factor 1)
- BCR (BCR activator of RhoGEF and GTPase)
- DACH1 (dachshund family transcription factor 1)
- ALPK1 (alpha kinase 1)
- TNKS2 (tankyrase 2)
- TP53 (tumor protein p53)
- ALPK2 (alpha kinase 2)
- STK25 (serine/threonine kinase 25)
- PCM1 (pericentriolar material 1)
- MAP2K3 (mitogen-activated protein kinase kinase 3)
- CUBN (cubilin)
- EPHB1 (EPH receptor B1)
- KNL1 (kinetochore scaffold 1)
- PIK3R1 (phosphoinositide-3-kinase regulatory subunit 1)
- BRD2 (bromodomain containing 2)
- DST (dystonin)
- NR1H2 (nuclear receptor subfamily 1 group H member 2)
- CYP27B1 (cytochrome P450 family 27 subfamily B member 1)
- CTBP2 (C-terminal binding protein 2)

Gene set: HOS
